positive regulation of ossification
Mus musculus, miEAA, miRPathDB GO Biological process mature

microRNAs (6):
mmu-miR-152-3p mmu-miR-125b-2-3p mmu-miR-148b-3p mmu-miR-201-5p mmu-miR-148a-3p mmu-miR-1960
